TRPV2 (Homo sapiens): relations recorded in curated interaction databases

TRPV2 interacts with ABR (IntAct) [PMID 29719613]; AKAP5 (BioGRID) [PMID 18701070]; ALDH1A3 (IntAct) [PMID 29719613]; ARF1 (IntAct) [PMID 29719613]; ARL15 (IntAct) [PMID 29719613]; BTF3 (BioGRID) [PMID 33644029]; CACNG3 (IntAct) [PMID 29719613]; CDH6 (IntAct) [PMID 29719613]; FGF1 (IntAct) [PMID 29719613]; HRAS (BioGRID) [PMID 30442766]; INPP5F (IntAct) [PMID 29719613]; KCNJ10 (IntAct) [PMID 29719613]; KRAS (BioGRID) [PMID 30442766]; NRAS (BioGRID) [PMID 30442766]; NTM (IntAct) [PMID 29719613]; OPALIN (IntAct) [PMID 29719613]; PEBP1 (IntAct) [PMID 29719613]; PI16 (IntAct) [PMID 29719613]; PIP4K2B (IntAct) [PMID 29719613]; PLP1 (IntAct) [PMID 29719613]; RIGI (BioGRID) [PMID 32513696]; SACM1L (IntAct) [PMID 29719613]; SDC3 (IntAct) [PMID 29719613]; SHISA6 (IntAct) [PMID 29719613]; SLC44A2 (IntAct) [PMID 29719613].
TRPV2 interacts with SLC50A1 (HPRD) [PMID 14991772]; ST18 (IntAct) [PMID 29719613]; TRPV1 (HPRD) [PMID 16115206].